CENP-A containing chromatin assembly
Mus musculus, Gene Ontology annotations

The formation of chromatin containing the histone H3 variant CENP-A to form centromeric chromatin. This specialised chromatin occurs at centromeric region in point centromeres, and the central core in modular centromeres.

Identifier: GO:0034080
Synonyms: CENP-A containing nucleosome assembly at centromere; centromere-specific histone exchange; centromeric DNA replication-independent nucleosome assembly; DNA replication-independent nucleosome assembly at centromere
Parent terms: is a chromatin organization; part of kinetochore assembly
Aspect: biological process
Evidence codes: IBA biological aspect of ancestor; IEA electronic annotation; IMP mutant phenotype; ISO sequence orthology; ISS sequence or structural similarity; NAS non-traceable author statement

Genes annotated directly (10):
- Cenpa (centromere protein A): involved in, IEA; ISO
- Cenpi (centromere protein I): involved in, IEA; IBA
- Cenpn (centromere protein N): involved in, IEA
- Cenpp (centromere protein P): involved in, IEA
- Hjurp (Holliday junction recognition protein): involved in, ISS; IBA; ISO
- Itgb3bp (integrin beta 3 binding protein (beta3-endonexin)): involved in, IEA
- Mis18a (MIS18 kinetochore protein A): acts upstream of or within, IMP PMID:22516971 | involved in, NAS PMID:38951710; IBA
- Mis18bp1 (MIS18 binding protein 1): involved in, NAS PMID:38951710
- Nasp (nuclear autoantigenic sperm protein (histone-binding)): involved in, IBA
- Oip5 (Opa interacting protein 5): involved in, NAS PMID:38951710; IBA

Complexes and other annotated entities (1):
- CENP-A recruiting complex: involved in, NAS PMID:38951710
